# endoribonuclease activity, cleaving miRNA-paired mRNA

Organism: Danio rerio
Source: Gene Ontology annotations
Aspect: molecular function
Evidence codes: ISS sequence or structural similarity

Catalysis of the endonucleolytic cleavage of the mRNA in a double-stranded RNA molecule formed by the base pairing of an mRNA with an miRNA.

Genes annotated directly (1):
- ago3b (argonaute RISC catalytic component 3b): enables, ISS

Identifier: GO:0090624
Parent terms: is a RNA endonuclease activity producing 5'-phosphomonoesters, hydrolytic mechanism
